Organism: Xenopus laevis
Source: Gene Ontology annotations
Aspect: molecular function
Evidence codes: IEA electronic annotation

Genes annotated directly: enables, IEA (4):
- snapc2.L (small nuclear RNA activating complex polypeptide 2 L homeolog)
- taf1.L (TATA-box binding protein associated factor 1 L homeolog)
- taf6.L (TATA-box binding protein associated factor 6 L homeolog)
- taf6l.S (TATA-box binding protein associated factor 6 like S homeolog)

GO term: RNA polymerase II general transcription initiation factor activity
A general transcription initiation factor activity that contributes to transcription start site selection and transcription initiation of genes transcribed by RNA polymerase II. The general transcription factors for RNA polymerase II include TFIIB, TFIID, TFIIE, TFIIF, TFIIH and TATA-binding protein (TBP). In most species, RNA polymerase II transcribes all messenger RNAs (mRNAs), most untranslated regulatory RNAs, the majority of the snoRNAs, four of the five snRNAs (U1, U2, U4, and U5), and other small noncoding RNAs. For some small RNAs there is variability between species as to whether it is transcribed by RNA polymerase II or RNA polymerase III. However there are also rare exceptions, such as Trypanosoma brucei, where RNA polymerase I transcribes certain mRNAs in addition to its normal role in rRNA transcription.
Identifier: GO:0016251
Synonyms: basal RNA polymerase II transcription factor activity; general RNA polymerase II transcription factor activity; GTF2 activity
Parent terms: is a general transcription initiation factor activity
